hsa-miR-4733-5p
Homo sapiens, Harmonizome dataset TargetScan Predicted Conserved microRNA Targets

Link: http://www.targetscan.org/cgi-bin/targetscan/vert_70/targetscan.cgi?mirg=hsa-miR-4733-5p
Set type: microRNA
Association: target gene-microRNA associations predicted using conserved miRNA seed sequences
Measurement: association by computational motif search

Genes (165):
PGM1, RCE1, ALYREF, SMOX, SNIP1, UBE2E3, ZBED11, LPGAT1, GLCCI1, AP2M1, GJA3, RAPGEF2, ADISSP, ASB7, ARMH3, PECAM1, TMBIM6, MACIR, EHF, ORC2, FKTN, BMPR1A, MGAT5B, STK24, RIC8B,
MEX3C, CCNJ, JPH4, SDR9C7, CTNNA3, GRSF1, DLG3, TFAP2B, SZRD1, OXSR1, TRPC1, ZYG11B, TAOK1, B3GNT9, GALNT7, KIF11, RABGEF1, ELK4, HNRNPUL2, CHRD, PYGO2, SLAIN2, HSF5, PRKCG, SCD,
NFAT5, GPR107, ULK2, ANKRD52, PLPP6, RALGAPB, CES4A, SLC25A4, DIRAS2, SLC38A1, MEIS1, UBP1, DYRK1A, GRIPAP1, GABRB2, WDR26, MAP4K4, MTMR3, REPS2, EIF2S1, CSRNP2, TRA2B, BCL2L1, NLN, SP1,
ARF3, FOXP1, PFN2, FBXW11, SEZ6L, KNG1, FOXK1, POLD3, NEGR1, RGL1, PKNOX2, ICMT, UBE2D3, FOXP2, RTKN2, EGR1, SSH2, UTP15, TP63, NSUN2, KCNMA1, TMCC1, ADIPOR2, MSL1, NEXMIF,
MAFG, LONRF2, DDX17, MLXIP, MEX3B, RIMBP2, SRSF3, AMER1, PGCKA1, MAP3K20, SYTL5, ABTB1, PRRX1, PCNX1, SYTL4, KPNA6, UBE2R2, EIF5, NFE2L1, POU2F1, INTS7, HNRNPU, HAUS6, CSNK1G1, SLC6A2,
DENND4C, ZBTB18, BCL2L2, LINC02898, TSC22D3, ARHGAP5, RC3H1, ATP6V0A2, ETV1, ITGAL, PGAP1, GIGYF2, CELSR2, UBFD1, NSUN4, SV2B, RUBCN, TRPS1, PTPN14, TAF1, TNPO1, ELAPOR2, TTBK1, CBL, MAPK1IP1L,
ERBB4, HOOK3, SBNO1, TRIM13, ZNHIT6, STRN, SYNCRIP, TRAPPC10, ONECUT2, ARFGEF3, HEYL, PLAGL2, FYCO1, RPS6KA3, ARPP19
